Structure: abdomen
Species: Drosophila melanogaster
Database: Alliance of Genome Resources curated wild-type expression
Description: The most posterior of the three tagma (FBbt:00000002).
Identifier: FBbt:00000020
Parent terms: is a tagma
Child terms with annotated genes: abdominal segment (540); telson (66); embryonic abdomen (152); larval abdomen (265); abdominal nerve (20); adult abdomen (228); pupal abdomen (1); abdominal apodeme (3)
Further genes annotated only to more specific terms: 791

Genes expressed here (22):
- Tep4 (Thioester-containing protein 4): (adult stage, RNA in situ) PMID:21063077
- Eip93F (Ecdysone-induced protein 93F): (pupal stage P7, immunohistochemistry) PMID:22308414
- exd (extradenticle): (embryonic stage 12, RNA in situ) PMID:8104703
- alpha4GT1 (alpha1,4-galactosyltransferase 1): (adult stage, RT-PCR) PMID:15130086
- Gr28a (Gustatory receptor 28a): (adult stage, in situ reporter) PMID:18067151
- Buffy (buffy): (adult stage, RT-PCR) PMID:10801447
- Mcr (Macroglobulin complement-related): (adult stage, RNA in situ) PMID:21063077
- Debcl (Death executioner Bcl-2): (adult stage, RT-PCR) PMID:10801447
- Dll (Distal-less): (embryonic stage 11, in situ reporter) PMID:27058369
- Tep2 (Thioester-containing protein 2): (adult stage, RNA in situ) PMID:21063077
- Jra (Jun-related antigen): (pupal stage P6, immunohistochemistry) PMID:20023169
- nrv2 (nervana 2): (adult stage, nuclease protection assay) PMID:9648860
- Tep3 (Thioester-containing protein 3): (adult stage, RNA in situ) PMID:21063077
- Atf3 (Activating transcription factor 3): (larval stage, RNA in situ) PMID:20023169
- pnr (pannier): (pupal stage, in situ reporter) PMID:8824191; (adult stage, in situ reporter) PMID:8824191
- vg (vestigial): (embryonic stage 16, transcript expression) PMID:1752439; (embryonic stage 14, transcript expression) PMID:1752439; 1 more
- dnt (doughnut on 2): (adult stage, northern) PMID:10231580
- dsx (doublesex): (adult stage, in situ reporter) PMID:20454565
- Atpalpha (Na pump alpha subunit): (adult stage, northern) PMID:2540956
- sbb (scribbler): (adult stage, transcript expression) PMID:10880478
- Sik2 (Salt-inducible kinase 2): (adult stage, RT-PCR) PMID:21127058
- Gr28b (Gustatory receptor 28b): (adult stage, in situ reporter) PMID:18067151
